microRNA set: GO0072358 cardiovascular system development
Species: Mus musculus
Database: miEAA, miRWalk GO mature

microRNAs (11):
- mmu-miR-124-3p
- mmu-miR-128-3p
- mmu-miR-149-5p
- mmu-miR-17-5p
- mmu-miR-181a-5p
- mmu-miR-223-3p
- mmu-miR-30e-5p
- mmu-miR-34a-5p
- mmu-miR-34b-5p
- mmu-miR-425-5p
- mmu-miR-9-5p
